# PMC10953212__F2

Organism: Homo sapiens
Source: Harmonizome dataset PFOCR Pathway Figure Associations 2024
Set type: pathway
Association: protein-pathway associations extracted from figures in published literature
Measurement: association by literature curation

Glucose–insulin signaling pathway (Pathway Figure Optical Character Recognition, )

Genes (7):
GCK, FOXO1, FASN, ENPP1, GCKR, IRS2, IRS1

Study: PMC10953212
Link: https://pfocr.wikipathways.org/figures/PMC10953212__F2.html
